# autosomal dominant nonsyndromic deafness 21

Organism: Caenorhabditis elegans
Source: Alliance of Genome Resources disease annotations
Evidence codes: IEA electronic annotation

An autosomal dominant nonsyndromic deafness that has material basis in variation in the chromosome region 6p24.1-p22.3.

Associated genes (1):
- Y37A1A.4 (FAM65 N-terminal domain-containing protein): implicated via orthology, IEA based on RIPOR2 (Hsa)

Identifier: DOID:0110551
Synonyms: autosomal dominant deafness 21; autosomal dominant nonsyndromic hearing loss 21; DFNA21
Parent terms: is a autosomal dominant nonsyndromic deafness
